posterior lateral line nerve
Danio rerio, Alliance of Genome Resources curated wild-type expression

Cranial nerve which enters the brain between cranial nerves VIII and IX; contains afferents and sensory efferents to the posterior lateral line ganglion and middle ganglion. Fibers from the posterior lateral line ganglion innervate the occipital dorsal lateral line and trunk lateral lines.

Identifier: ZFA:0000175
Synonyms: caudal lateral line nerve
Parent terms: is a cranial nerve; is a lateral line nerve; part of posterior lateral line system
Aspect: zebrafish anatomy

Genes expressed here (10):
- zwi (zwilling): (Larval:Day 4, RNA in situ) PMID:19126863; (Larval:Protruding-mouth, RNA in situ) PMID:19126863
- cntnap1 (contactin associated protein 1): (Larval:Day 4, immunohistochemistry) PMID:17331725; (Hatching:Pec-fin, immunohistochemistry) PMID:17331725; 2 more
- egr2b (early growth response 2b): (Larval:Protruding-mouth, RNA in situ) PMID:23167977; (Larval:Day 4, RNA in situ) PMID:15797019; 4 more
- cldnk (claudin k): (Larval:Protruding-mouth, immunohistochemistry) PMID:22020875; (Larval:Day 5, immunohistochemistry) PMID:22020875
- adgrg6 (adhesion G protein-coupled receptor G6): (Pharyngula:Prim-15, RNA in situ) PMID:19745155; (Larval:Protruding-mouth, RNA in situ) PMID:19745155; 2 more
- pou3f1 (POU class 3 homeobox 1): (Hatching:Long-pec, RNA in situ) PMID:19745155; (Larval:Protruding-mouth, immunohistochemistry) PMID:9651490; 1 more
- cd59a (CD59 molecule (CD59 blood group) a): (Larval:Protruding-mouth, RNA in situ) PMID:35748863
- mbpa (myelin basic protein a): (Larval:Day 5, RNA in situ) PMID:15797019; (Larval:Day 5, RNA in situ) PMID:16875686; 26 more
- sox10 (SRY-box transcription factor 10): (Larval:Protruding-mouth, RNA in situ) PMID:27902705; (Larval:Protruding-mouth, RNA in situ) PMID:35748863; 10 more
- nfasca (neurofascin homolog (chicken) a): (Larval:Protruding-mouth, immunohistochemistry) PMID:19923275; (Larval:Day 5, immunohistochemistry) PMID:19923275
